# ZNF676 (zinc finger protein 676)

Organism: Homo sapiens
Source: ChEA3 tissue library, ovary
Content: genes co-expressed with the factor in samples of this tissue

Co-expressed genes (300):
GJD2, UTY, RP11-277I20.3, IGBP1P3, ALOX12P1, OR10AB1P, RAC1P6, AC112198.1, CTD-2057J6.2, RP11-635O16.1, CNOT7P2, AC009274.6, RP11-206P5.1, COL6A4P2, NAT8B, RP5-828K20.1, RPL23AP93, SUGT1P2, ENO1P3, NOC2LP2, ACE3P, AC005255.6, RP11-261C10.8, MRPL48P1, DSTNP4,
RP11-96L14.7, IGBP1P5, TNPO1P3, DEFA10P, RBM22P1, RHOT1P1, NPAP1P2, VN1R1, FOXR2, KRT18P57, EIF4A1P8, FSCB, ENO1P2, LILRB5, SLC6A3, GJD4, RP11-611L7.2, OR7E101P, GAPDHP75, RP11-357K9.2, FSAF1, RPL23AP32, CUZD1, RFT1, ZNF544,
RP11-497H16.5, DUX4L51, HNRNPA1P68, OR51G2, CCDC116, RPL23AP34, ZNF835, CT45A11P, RP11-578O24.2, CFL1P2, CTB-167G5.6, KIF4B, MSNP1, NYX, PRAMEF2, SPATA7, CWH43, RP11-700P18.1, HMGB1P27, BCO2, RCC2P7, PALM2AKAP2, MRLN, RP11-227D13.2, AC074141.1,
SPATA3, SNRPD1, RP11-175P13.3, AC013410.1, GRAMD4P7, HMGB3P8, NCR3, CEP57L1, SERF1A, FAM90A27P, TTC23, MAPK8, MTCO1P25, KDSR, NODAL, CENPIP1, RPS20P33, QRSL1P3, TERB1, KRT8P12, TMEM253, AC009060.2, ABCB10P1, MFAP1, TRIM7,
SAYSD1, NDUFA5P11, OSTCP1, ZNF85, FRMPD1, TBX6, FDPSP8, ITK, RP4-775C13.1, BPIFA3, ZNF711, ZNF174, PSAPL1, ZP4, RP11-20L24.1, KYAT3, AGBL2, MSANTD2, TAS2R43, TRIM5, CCDC170, AC011242.5, OR2AT4, EIF4A1P9, RP11-234A1.1,
NIM1K, TSPO2, PLEKHD1, POFUT3, FBXL2, AC024560.3, NFE2, SYN3, TNPO1P2, BRWD1, GHDC, MSS51, FDPSP5, DYNC2LI1, RALGPS1, PGBD3, MYOCD, FDPSP1, RP11-530N7.2, RP1-140J1.4, PHKB, TAS2R3, KLHL2, TMEM78, PKMP2,
RNF39, DUSP28, IL17RD, ZSCAN12, CTD-2262B20.1, HSH2D, PEX5L, NUP35, POMZP3, RP1-232L22__B.1, KIR2DL1, REPS2, MTCO1P55, SOCS7, CA14, DYNAP, RP11-562A8.1, SLC47A2, FAR2P2, IFNG, VMAC, PCBD2, RP1-164F3.8, PPP1R14BP2, TMPRSS11BNL,
RPS2P52, VPS33A, CLIC4P1, CT45A2, HCG27, MRPS31P5, LETM2, CDC73, MTND5P11, TUBB8P7, LL0XNC01-116E7.1, TRGC2, RP11-757F18.3, CNTNAP3P1, ARHGAP6, TARS3, CALHM5, LINC03042, ZCCHC18, GGCX, PRR23C, RP11-793H13.10, PCCA, ACSBG1, LYPD5,
ZNF501, FOXD2, ZNF669, FBXW10, MAN1C1, GABRA2, CCT6A3P, EGFLAM, ZNF773, ZNF549, CLEC7A, TRIM6, FBXL22, RP11-454F8.2, PHTF1, ANGEL2, APOBEC3D, RP11-561O4.1, SPARCL1, PRPF39, LMX1A, CTSW, ACKR1, ZNF385C, CIMAP1D,
FPGT-TNNI3K, COLQ, RPL17P50, FAM47E, CCDC152, AC069063.2, FHIT, DGAT2, EEF1A1P14, NRBF2P5, SLC4A1, DHRS1, ZNF204P, AF111168.1, SLC25A45, L3MBTL4, MLIP, RP11-354K4.1, ZNF140, MNS1, CATIP, CCDC74BP1, RP11-844P9.2, GPR137C, RNF138P1,
H3P16, HERC5, WDR19, CFAP69, ALG9, PABPC1P11, UBXN1, RP11-492I2.1, GU182352.1, SCAF11, PGAM1P11, FNBP4, HVCN1, TDO2, KBTBD4, CTD-3148I10.9, PLD1, DENND4A, HEMK1, THAP6, DNAJC5B, ZNF385D, BBX, KRT8P1, SEC14L6,
RP11-458D21.5, ZNF532, SETP21, KLF8, ZNF683, ZNF625-ZNF20, SCN2B, LARP7, PCNX2, RPS3AP33, LGI4, ZNF850, FAM216A, PTPN6, LILRA2, CICP27, ZMAT1, FMO2, ERCC8, AC111200.2, DAQB-331I12.15, UBE2D1, RP11-815J4.6, MID2, ZYG11A
